Gene set: WSU-NHL
Species: Homo sapiens
Database: Enrichr library DepMap CRISPR GeneDependency CellLines 2023
Set type: genes whose CRISPR knockout reduces the fitness of a cancer cell line
Resource: https://depmap.org/

Genes (785):
NDUFA5, SLC25A10, RRAGC, PSMG1, HIC2, SCO1, CORO1A, TROAP, LRP10, TUFM, SAP130, TBX21, SLC13A2, CARM1, MRPS2, HNRNPA3, MED16, GLS, GATB, PRKCSH, SREBF2, NOSIP, CNOT4, DDX39A, INTS13,
EP300, KIF26A, TAF6L, TFB1M, MYBL2, MAP3K8, ELOF1, DCPS, MEN1, COA6, TOMM70, ACAD9, RGP1, ZNHIT1, MRPS6, KEAP1, SEPHS2, CCDC47, EXOC2, CHTF8, PI4KB, SELENOI, LIPT1, TADA3, ANKRD49,
CAD, ATP5ME, UGP2, MIOS, ARID4B, ALAD, UNC119, NDUFA10, ARPC2, FOXRED1, RNF40, ITSN2, CCDC6, RNF31, GMNN, VMA21, DPH6, ZNF143, SDHAF2, AKT2, PIGC, TEDC1, GLMN, ZDHHC18, ITPK1,
SUZ12, RABIF, NDUFB8, HARS2, ARID2, PCNT, LIG1, SDHAF1, RPIA, CDK6, SPRING1, PQBP1, NUP188, BRMS1, DHODH, SLC16A1, MTERF3, RBM10, TMEM147, IRF8, C19orf25, ALDH18A1, PTCD1, FBXO7, ELOVL5,
COQ7, NDUFA13, COX6B1, HSD17B10, NME2, AK2, DLST, RAB7A, NDUFV2, BCOR, PTDSS1, MFSD2A, NOA1, ADIPOR2, CCNT1, DPY30, TIMMDC1, NEK1, MRPL51, TBC1D20, ISCA1, FASTKD5, NCKAP1L, DLAT, IPO5,
RCC1L, VDAC2, PNISR, GATC, PALB2, H2BC14, SLC7A5, MAPKAP1, BCS1L, TIPARP, MRM2, UQCRB, FANCL, H4C9, PARS2, CSTF2, TSEN34, SRRD, MED10, IKZF3, ALDOC, EFR3A, GALE, AURKAIP1, UBAP2L,
KIF22, RRAGA, PRRC2C, RGPD4, PFAS, PTBP1, IMMT, GATAD1, WIPF1, ACTR5, CYB561A3, MEF2B, MXRA7, IMPDH2, AARS2, COX10, SETDB1, IKBKG, ZFC3H1, WDR59, GTPBP8, STN1, FAM50A, MAP3K7, ATP5PF,
FH, MLX, FIS1, LENG8, COX5B, TNNT2, ATP5MC2, NUBPL, SPATA31A7, TRMT6, MRPS28, LRP8, MRPL20, CEP43, MRPL19, MRPS17, NDUFA1, HNRNPA1, PGM3, BLM, MBTPS2, UBE3D, NDUFS2, COQ3, CMIP,
NDUFS7, WDR73, PIK3CD, XPO4, MCAT, PLEKHM1, ZWILCH, SLC3A2, GANAB, TADA2A, HLA-C, ERCC4, COX6C, ADAT3, TOX4, NDUFB11, PIGS, DMXL1, TPRKB, MRPL9, ZFP36L2, KRTAP9-6, PMM2, CLCC1, PDSS1,
KDM3B, TCERG1, ZNF608, NDUFAF7, TMEM41A, PAPOLA, GRSF1, EZH2, TRUB2, HMGXB3, POLG, UQCC2, TRIM28, IGF2BP1, TIAL1, TAF5L, HEMK2, TADA1, MED23, TAF13, ZC3H10, PCYT2, RHOA, GFM2, IDH3B,
SINHCAF, TSPYL1, TRIT1, ALAS1, LYN, BAP1, OST4, ARL8B, CA5A, DLD, IREB2, UQCR10, RTL8C, STK11, NFRKB, ICMT, CXXC1, DPH1, RPP25L, LARS2, CHCHD3, CSK, NDUFA6, TSC22D2, NSMCE2,
THRAP3, RBM5, CD79A, DHX29, METTL1, CTDNEP1, MRPS30, INTS14, SLC25A51, RER1, COA7, VPS29, CAMLG, PRKRIP1, CYB5B, PSMF1, DHX30, INTS10, TSC1, NDUFV1, MRPS7, BET1, SLC25A26, AZIN1, PDCD10,
SSBP1, CD2BP2, NDUFB5, CXCL2, DDX1, PITPNB, HCN2, HAX1, TNPO1, BCL2, TRMT61A, TAF1D, ARF6, PPCDC, EMC2, EMC1, POM121, MRE11, RTTN, DDX28, MRPS27, PRCC, JADE2, HNRNPF, CHKA,
MRPL2, HIGD2A, FBLIM1, PTTG1, SUCLG1, PLAGL2, MIDEAS, FPGS, MT1H, SLC25A1, UBE4B, MRPL58, KRTAP5-1, DCP2, ENO1, MDH2, PRORP, ADRM1, COX14, GOT2, POT1, RPUSD3, NDUFB6, PDE12, GON4L,
SH3GL1, TLR2, DNAJC30, MRPS9, ACD, MTHFD1, DYRK1A, KATNB1, VTI1B, MGAT1, RLF, EIF5B, CDS2, ABHD11, XRCC2, BCL6, MTG1, ORC3, MRPL22, SUPT7L, SKIC2, FBXO42, KRT33A, NDUFA9, FIRRM,
IDH3A, HEXIM1, ACSL4, MRPL24, EMC4, PEDS1, KMT5B, PSTK, ELF1, ZW10, AGAP9, SIGLEC11, SRPK1, AGPAT3, GOLGA6L6, CEPT1, VPS26A, KGD4, SDHA, ATP5PO, WASHC3, FDFT1, PIK3R1, ECSIT, MOGS,
PHF12, TRIR, EXOC8, COQ2, VPS45, DICER1, ERAL1, PCGF5, MRPL46, SFTA2, RICTOR, CNOT11, STAG2, CAB39, TIRAP, CNOT9, SPRN, MRPS18B, KRTAP10-9, CPOX, CASC3, VPS39, MRPL15, SERF2, HSD17B12,
BRK1, HCCS, TECR, SCAF1, MIPEP, YTHDF2, LSM12, HSPA14, ASH2L, AXIN1, COA3, CLK2, MICOS13, WAPL, DNLZ, IQGAP1, WASHC4, VPS52, WAS, RMDN3, KDSR, MT1G, DOT1L, FBXO11, NIPBL,
EIF3K, RBSN, MEAF6, STX4, MTF1, LRRC37A3, TFG, PIAS1, ENHO, CLPB, NDUFB2, SP1, RNASEH2C, GTSE1, H3-4, TSC2, GADD45GIP1, ZNF273, GET1, AIFM1, RTRAF, MCPH1, C1QBP, WDR62, BAZ1A,
TADA2B, SETD2, CDK10, NDUFB4, MRPL12, PDCD5, TWNK, LAMTOR1, BAZ1B, PDHB, CREBBP, HUS1, C18ORF21, IWS1, TEN1, MRPL28, VPS54, MATR3, MED7, ADNP, ARHGAP11A, GFM1, TTC7A, NCOR1, COXFA4,
TUBE1, MRPL17, DPH5, MRPL3, ATP5MG, SS18, PICALM, MECR, SMARCC1, NAMPT, DMAC1, GNPNAT1, TRMT10C, MRPL23, NPEPPS, THAP12, NUDT17, SLC31A1, MIMS1, MRPL48, GSS, LCP1, ATIC, PAXIP1, NAA35,
GOLGA8R, FOXD4L5, NFKB1, SLC4A7, NSMCE1, UTP14A, VPS53, MRRF, DERL1, PDHA1, POU2AF1, YIPF3, HNRNPA1L2, H2AC7, B3GNT4, DOCK2, KDM5C, MPV17L2, REL, FLCN, ZFP36L1, KMT2A, ERCC1, TACC3, UBE2G2,
ZNF91, RARS2, GLRX5, KAT7, H2BC17, CTC1, WASF2, RPUSD4, RFK, REXO2, NDUFS3, MUS81, DNTTIP1, MRPS15, TAF11, LPCAT3, PPIH, MBNL1, LTAP1, EBF1, STAMBP, WAC, NCLN, BARD1, ATP1B3,
PRAMEF18, METTL23, INTS15, BMPR1A, IRAK1, LIPT2, PSME3, EIF5AL1, KLHL11, KRTAP5-3, BRIP1, TAFAZZIN, INS, CHTF18, MRPL18, NDUFA2, MRM3, UMPS, NAA30, DARS2, MRPS18C, MRPS25, PKN1, CAND1, MRPL13,
KDM8, CD79B, QRSL1, MRPS35, TXNRD1, GPATCH8, FANCI, FAM222B, SYK, PROCA1, MTFMT, MRGPRX3, PHIP, PYCR2, RALA, ZFX, MRPL47, CD19, TMX1, CARS2, ARF1, POLR3D, POU2F2, SEPSECS, SVBP,
USE1, MKI67, NDE1, ARID1A, PDSS2, PET100, CMC1, ATMIN, STT3A, OR8A1, AGPAT1, GART, BTAF1, CERS2, HMBS, RFC1, CD37, UQCRQ, UBE2V1, PIK3R4, PAK2, CRIPT, RTN4IP1, CBFB, MICOS10,
TEFM, FOXK1, DRAP1, NARS2, CYC1, KIF14, EMC6, KRTAP17-1, COA5, COX19, IPMK, SUPT3H, ATP2B1, MARCHF5, VEZT, LUC7L2, SLC20A1, RAB18, ACACA, TMX2, SMARCA4, SLIRP, NDUFA8, PITRM1, RAB40C,
NFYA, NSMCE4A, FLI1, CD81, BCL10, MED15, GCSH, ADSS2, MRPL40, COQ5, RPRD1B, WDR48, OXSM, MED19, MRPL54, TRAF2, NDUFAF6, HNRNPA2B1, HTRA2, UBE2T, DOLPP1, KNTC1, SLC7A1, LIG3, NFU1,
EARS2, NCDN, TMEM208, ARMC5, MRPS31, DPH2, RAB6A, PRAMEF20, CHD8, NSUN4, SPICE1, IBA57, PAX5, VPS16, UBALD2, FNBP1, NDUFAF3, POLR1G, RANBP1, ELOVL1, PPA2, LCN10, MTIF2, PET117, KMT2C,
ING1, CCNC, TUBD1, NDUFC1, NMNAT1, ATXN2L, CAPZA1, BRD2, IPPK, STRIP1, UROS, METTL17, SMARCC2, CNPY3, NDUFAF4, GOLGA8N, NDUFAF5, FARS2, LIAS, LAMTOR4, POLQ, PYURF, MCMBP, CHM, MTRF1L,
VPS36, MED24, SDHB, ZMYND8, GTPBP10, WARS2, PPCS, SLX9, FNIP1, IGLON5, COX18, DROSHA, CWC25, TMEM230, ETS1, CS, UBE2A, MRPL11, NDUFS1, MMGT1, RAB10, H2BC3, GPS2, SAFB, MRPS33,
NGRN, ZFAT, PRUNE1, NXT1, RNASEH2A, MYD88, RBM15, C1orf122, SPTLC2, CCND3
